# Dandy-Walker syndrome

Organism: Mus musculus
Source: Rat Genome Database disease ontology annotations
Evidence codes: IAGP association of genotype and phenotype; ISO sequence orthology

A cerebellar disease that is characterized by hypoplasia and upward rotation of the cerebellar vermis and cystic dilation of the fourth ventricle.

Genes annotated directly (37):
- 2700049A03Rik (RIKEN cDNA 2700049A03 gene): ISO from ClinVar PMID:25741868
- Agrn (agrin): ISO from ClinVar PMID:25741868
- Aldh7a1 (aldehyde dehydrogenase family 7, member A1): ISO from ClinVar PMID:25741868
- Armc9 (armadillo repeat containing 9): ISO from ClinVar PMID:25741868
- Aspm (abnormal spindle microtubule assembly): ISO from ClinVar PMID:19028728
- Braf (B-Raf proto-oncogene, serine/threonine kinase): ISO from ClinVar PMID:16523510
- Cc2d2a (coiled-coil and C2 domain containing 2A): ISO from ClinVar PMID:19574260
- Chd7 (chromodomain helicase DNA binding protein 7): ISO from ClinVar PMID:18505430
- Chd8 (chromodomain helicase DNA binding protein 8): ISO from ClinVar PMID:25741868
- Chmp1a (charged multivesicular body protein 1A): ISO from ClinVar
- Cspp1 (centrosome and spindle pole associated protein 1): ISO from ClinVar PMID:25741868
- Ddx3x (DEAD box helicase 3, X-linked): ISO from ClinVar PMID:22722829
- Depdc5 (DEP domain containing 5): ISO from ClinVar PMID:25741868
- Exoc3l2 (exocyst complex component 3-like 2): ISO from ClinVar
- Foxc1 (forkhead box C1): ISO from CTD PMID:19668217
- Fto (FTO alpha-ketoglutarate dependent dioxygenase): ISO from ClinVar PMID:28492532
- Gtf2a1 (general transcription factor II A, 1): ISO from ClinVar PMID:25741868
- Itpr1 (inositol 1,4,5-trisphosphate receptor 1): ISO from ClinVar PMID:25741868
- Kmt2d (lysine (K)-specific methyltransferase 2D): ISO from ClinVar PMID:25741868
- Kynu (kynureninase): ISO from ClinVar PMID:25741868
- Med13l (mediator complex subunit 13-like): ISO from ClinVar
- Mid1 (midline 1): ISO from ClinVar PMID:15121778
- Myt1l (myelin transcription factor 1-like): ISO from ClinVar PMID:25741868
- Ophn1 (oligophrenin 1): ISO from ClinVar PMID:25741868
- Pdgfrb (platelet derived growth factor receptor, beta polypeptide): ISO from ClinVar PMID:12181311
- Pgap2 (post-GPI attachment to proteins 2): ISO from ClinVar PMID:25741868
- Pibf1 (progesterone immunomodulatory binding factor 1): ISO from ClinVar PMID:31474318
- Pkd1 (polycystin 1, transient receptor potential channel interacting): ISO from ClinVar PMID:11967008
- Setd5 (SET domain containing 5): ISO from ClinVar PMID:28492532
- Smarca4 (SWI/SNF related, matrix associated, actin dependent regulator of chromatin, subfamily a, member 4): ISO from ClinVar PMID:25741868
- Tmem138 (transmembrane protein 138): ISO from ClinVar PMID:22282472
- Tuba1a (tubulin, alpha 1A): ISO from ClinVar PMID:20466733
- Tubb3 (tubulin, beta 3 class III): ISO from ClinVar PMID:18414213
- Tubb5 (tubulin, beta 5 class I): ISO from ClinVar PMID:25741868
- Zfp423 (zinc finger protein 423): IAGP from MouseDO
- Zic1 (zinc finger protein of the cerebellum 1): IAGP from MouseDO; ISO PMID:15338008
- Zic4 (zinc finger protein of the cerebellum 4): IAGP from MouseDO

Further genes annotated to more specific terms (8):
- Nphp3 (nephronophthisis 3 (adolescent))
- Washc5 (WASH complex subunit 5)
- Cul4b (cullin 4B)
- Dpysl5 (dihydropyrimidinase-like 5)
- Vps35l (VPS35 endosomal protein sorting factor like)
- Ccdc22 (coiled-coil domain containing 22)
- Dok7 (docking protein 7)
- Ap1s2 (adaptor-related protein complex 1, sigma 2 subunit)

Identifier: DOID:2785
Synonyms: atresia of foramina of Magendie and Luschka; Dandy-Walker complex; Dandy-Walker deformities; Dandy-Walker deformity; DWS; familial Dandy-Walker syndrome
Parent terms: is a hydrocephalus; is a syndrome; is a cerebellar disease; is a Nervous System Malformations
Child terms with annotated genes: Ritscher-Schinzel syndrome (5); syndromic X-linked intellectual disability 5 (2); Renal-Hepatic-Pancreatic Dysplasia 1 (1); Dandy Walker Cyst (1)
